hair follicle
Mus musculus, Alliance of Genome Resources curated wild-type expression

Identifier: EMAPA:18771
Parent terms: part of skin
Child terms with annotated genes: hair bulb (135); vibrissa follicle (1191); coat hair follicle (22); hair germ (19); hair epidermal placode (69); hair follicle dermal papilla (43); hair follicle bulge (16); hair follicle isthmus (5); hair peg (7)
Aspect: anatomical structure
Further genes annotated only to more specific terms: 1126

Genes expressed here (350):
- Bnc1: (TS28, immunohistochemistry) PMID:9810705; (TS27, immunohistochemistry) PMID:9810705; 2 more
- Runx2: (TS25, knock-in reporter) PMID:18262513; (TS26, knock-in reporter) PMID:18262513
- Dvl1: (TS25, RNA in situ) PMID:16487141
- Ncam1: (TS25, immunohistochemistry) PMID:7544943; (TS26, immunohistochemistry) PMID:9226036; 1 more
- Wls: (TS22, immunohistochemistry) PMID:20549736; (TS22, RNA in situ) PMID:20549736
- Map3k12: (TS25, RNA in situ) PMID:9010475; (TS23, RNA in situ) PMID:9010475
- Slc9a6: (TS28, knock-in reporter)
- Bcl11a (BCL11 transcription factor A): (TS26, immunohistochemistry) PMID:29044125; (TS28, immunohistochemistry) PMID:29044125
- Lef1: (TS25, RNA in situ) PMID:11973284; (TS23, immunohistochemistry) PMID:26023097; 3 more
- Trp63: (TS26, immunohistochemistry) PMID:17036050
- Kcnj15: (TS25, RNA in situ) PMID:10906485
- Wnt10b: (TS28, RNA in situ) PMID:11520664; (TS26, RNA in situ) PMID:11520664; 1 more
- Mtmr1: (TS28, knock-in reporter)
- Fosl2: (TS24, immunohistochemistry) PMID:7700631; (TS25, RNA in situ) PMID:7700631; 3 more
- Has3: (TS25, immunohistochemistry) PMID:24057227
- Lamc3 (laminin gamma 3): (TS28, immunohistochemistry) PMID:22222602
- Lepr: (TS24, RNA in situ) PMID:10711499; (TS26, RNA in situ) PMID:10711499
- Twist2: (TS25, RNA in situ) PMID:7589808; (TS23, RNA in situ) PMID:7589808
- Dmd: (TS23, knock-in reporter) PMID:9626497
- Dkk1: (TS23, RNA in situ) PMID:16730481; (TS25, RNA in situ) PMID:16730481; 1 more
- Tfap2b: (TS21, RNA in situ) PMID:7555706
- Mir205: (TS23, knock-in reporter) PMID:24116130; (TS22, knock-in reporter) PMID:24116130
- Fzd10 (frizzled class receptor 10): (TS26, RNA in situ) PMID:15245425; (TS28, knock-in reporter); 1 more
- Tfdp1: (TS26, RNA in situ) PMID:9149906; (TS23, RNA in situ) PMID:9149906
- Fzd6: (TS28, RNA in situ) PMID:15245425; (TS28, knock-in reporter); 1 more
- Gpr143: (TS24, RNA in situ) PMID:11095635
- Inhba: (TS25, RNA in situ) PMID:11973284
- Pthlh: (TS23, knock-in reporter) PMID:16355280
- Epgn: (TS28, immunohistochemistry) PMID:15611079
- Arhgef12: (TS24, immunohistochemistry) PMID:14513355; (TS28, immunohistochemistry) PMID:14513355; 2 more
- Lama3: (TS25, RNA in situ) PMID:7665604; (TS27, immunohistochemistry) PMID:8081888
- Frem3 (Fras1 related extracellular matrix protein 3): (TS25, immunohistochemistry) PMID:17462874
- Fgfr2: (TS24, RNA in situ) PMID:7655084; (TS22, RNA in situ) PMID:7655084
- Has1: (TS25, immunohistochemistry) PMID:24057227
- Vangl2: (TS24, immunohistochemistry) PMID:16962386
- Cdkn1a: (TS23, RNA in situ) PMID:7863329
- Maged1: (TS28, western) PMID:18772898; (TS27, western) PMID:18772898; 1 more
- Adipor2: (TS28, knock-in reporter)
- Chst3: (TS28, knock-in reporter)
- Tle3: (TS24, RNA in situ) PMID:8989517
- Apcdd1 (adenomatosis polyposis coli down-regulated 1): (TS28, RNA in situ) PMID:15465500
- Wnt5a: (TS28, RNA in situ) PMID:11520664; (TS24, RNA in situ) PMID:11520664; 1 more
- Fgf22: (TS28, RNA in situ) PMID:12837279; (TS24, RNA in situ) PMID:12837279
- Rb1: (TS22, RNA in situ) PMID:9150384
- Rnaseh2a: (TS28, immunohistochemistry) PMID:22579044
- Fgf10: (TS26, RNA in situ) PMID:10984614; (TS24, RNA in situ) PMID:10984614
- Foxn1: (TS28, immunohistochemistry) PMID:33369874
- Map3k5 (mitogen-activated protein kinase kinase kinase 5): (TS25, immunohistochemistry) PMID:9367868
- Gabrp: (TS28, knock-in reporter)
- Msx1: (TS22, RNA in situ) PMID:1353971; (TS24, RNA in situ) PMID:1353971; 2 more
- Prkci: (TS24, RNA in situ) PMID:16931174
- Krt14: (TS26, immunohistochemistry) PMID:10984614; (TS22, RNA in situ) PMID:7525178; 2 more
- Adar: (TS24, RNA in situ) PMID:15226823
- Krt8: (TS24, immunohistochemistry) PMID:7544943; (TS24, immunohistochemistry) PMID:17330888; 3 more
- Ep300 (E1A binding protein p300): (TS26, immunohistochemistry) PMID:10610021
- Ybx3: (TS24, RNA in situ) PMID:15226823
- Tfap2a: (TS21, RNA in situ) PMID:7555706; (TS22, RNA in situ) PMID:7525178
- Pdgfc: (TS21, RNA in situ) PMID:10960785; (TS20, RNA in situ) PMID:10960785
- Foxo1: (TS26, knock-in reporter) PMID:21397048
- Glis1: (TS27, RNA in situ) PMID:12385751; (TS23, RNA in situ) PMID:12385751; 1 more
- Dscam: (TS20, RNA in situ) PMID:11237714
- Matn4: (TS27, immunohistochemistry) PMID:11279097
- Cdsn (corneodesmosin): (TS28, immunohistochemistry) PMID:28095415
- Ppm1g: (TS28, knock-in reporter)
- Krt75: (TS26, immunohistochemistry) PMID:26023097
- Nme4: (TS23, RNA in situ) PMID:16082520; (TS26, RNA in situ) PMID:16082520
- Ptges3: (TS26, immunohistochemistry) PMID:28650975
- Mki67: (TS28, immunohistochemistry) PMID:23954751; (TS26, immunohistochemistry) PMID:17631058
- Frem2: (TS25, immunohistochemistry) PMID:17462874
- Krt5: (TS28, immunohistochemistry) PMID:35247391
- Sox11: (TS26, RNA in situ) PMID:18403418
- M6pr: (TS25, RNA in situ) PMID:1319896
- Tmprss13: (TS28, knock-in reporter)
- Cdh1: (TS23, immunohistochemistry) PMID:9226036; (TS26, immunohistochemistry) PMID:9226036; 1 more
- Otx1: (TS25, RNA in situ) PMID:8101484
- Ppm1f: (TS28, knock-in reporter)
- Trp53: (TS22, RNA in situ) PMID:1821855; (TS24, RNA in situ) PMID:1821855; 1 more
- Gtf2ird1: (TS27, knock-in reporter) PMID:17239664; (TS28, immunohistochemistry) PMID:12971990; 3 more
- Hoxb4: (TS28, RNA in situ) PMID:11091084
- Rpl21: (TS26, RNA in situ) PMID:20043235
- Tcf7l1: (TS24, immunohistochemistry) PMID:11731231
- Adh7: (TS28, RNA in situ) PMID:8892527
- Bhlhe22 (basic helix-loop-helix family, member e22): (TS24, RNA in situ) PMID:14643684
- Mtmr2 (myotubularin related protein 2): (TS28, knock-in reporter)
- Ercc2: (TS24, RNA in situ) PMID:15226823
- Htra1: (TS27, immunohistochemistry) PMID:15557215
- Gli2: (TS23, RNA in situ) PMID:12385751
- Sox12: (TS26, RNA in situ) PMID:18403418
- Msi1: (TS23, immunohistochemistry) PMID:16400011; (TS27, immunohistochemistry) PMID:16400011; 1 more
- Tgfbr1: (TS28, knock-in reporter)
- Tcf21: (TS22, RNA in situ) PMID:9507058
- Lgr5: (TS28, knock-in reporter) PMID:17934449; (TS24, RNA in situ) PMID:24680895; 1 more
- Etv4: (TS22, RNA in situ) PMID:24055172
- Tor1aip2: (TS27, RNA in situ) PMID:20623326
- Krtap11-1: (TS28, RNA in situ) PMID:7513738
- Mitf: (TS27, RNA in situ) PMID:9510032; (TS28, RNA in situ) PMID:9510032; 1 more
- Zeb2 (zinc finger E-box binding homeobox 2): (TS22, RNA in situ) PMID:22350174; (TS21, RNA in situ) PMID:22350174
- Cd99l2: (TS28, RNA in situ) PMID:12706889
- Limk2: (TS28, immunohistochemistry) PMID:16399995
- Gba1: (TS28, RNA in situ) PMID:11749048; (TS27, RNA in situ) PMID:11749048
- Nes: (TS26, immunohistochemistry) PMID:27105606; (TS28, immunohistochemistry) PMID:27105606
- Scrib: (TS23, RNA in situ) PMID:12499390
- Sparc: (TS27, RNA in situ) PMID:2440898
- Opa3: (TS26, RNA in situ) PMID:27106103
- Tslp: (TS28, immunohistochemistry) PMID:26940862
- Mdk: (TS22, immunohistochemistry) PMID:7867507
- Sod3: (TS25, RNA in situ) PMID:21156216
- Prickle1: (TS28, RNA in situ) PMID:23420014
- Ptch1: (TS26, RNA in situ) PMID:26023097; (TS24, RNA in situ) PMID:14623238; 7 more
- Barx2: (TS28, knock-in reporter) PMID:15728386
- Postn: (TS25, RNA in situ) PMID:20531985
- Casp14: (TS26, immunohistochemistry) PMID:11526440
- Fras1: (TS24, RNA in situ) PMID:17240369; (TS24, immunohistochemistry) PMID:17240369; 1 more
- Rnaseh2c: (TS28, immunohistochemistry) PMID:22579044
- Dct: (TS24, RNA in situ) PMID:8343963; (TS27, RNA in situ) PMID:9510032; 4 more
- Mmp16: (TS28, knock-in reporter)
- Mir184: (TS28, RNA in situ) PMID:22367714
- Kmt2d: (TS28, RNA in situ) PMID:31228576
- Traf6: (TS24, immunohistochemistry) PMID:12060722; (TS26, immunohistochemistry) PMID:12060722; 2 more
- Krt6 (keratin 6): (TS28, immunohistochemistry) PMID:15797384; (TS28, immunohistochemistry) PMID:25340345; 2 more
- Cdh3: (TS24, immunohistochemistry) PMID:9226036; (TS23, immunohistochemistry) PMID:9226036; 3 more
- Gli3: (TS23, RNA in situ) PMID:12385751
- Pias3: (TS24, RNA in situ) PMID:15226823
- Ppard: (TS28, knock-in reporter)
- Col6a1: (TS27, immunohistochemistry) PMID:8853993
- Pax3: (TS24, immunohistochemistry) PMID:16029418; (TS23, immunohistochemistry) PMID:16316407; 1 more
- Gata3: (TS25, RNA in situ) PMID:12923059; (TS27, knock-in reporter) PMID:12923059
- Sp6: (TS26, RNA in situ) PMID:14551215
- Wnt4: (TS28, RNA in situ) PMID:11520664
- Nme2: (TS26, RNA in situ) PMID:16082520; (TS23, RNA in situ) PMID:16082520
- Hr: (TS26, RNA in situ) PMID:10536052; (TS24, RNA in situ) PMID:10536052
- Ackr4: (TS28, knock-in reporter)
- Myc (Myc proto-oncogene, bHLH transcription factor): (TS28, immunohistochemistry) PMID:21621827
- Ntf3: (TS26, knock-in reporter) PMID:25525881; (TS23, knock-in reporter) PMID:25525881; 4 more
- Madcam1: (TS24, immunohistochemistry) PMID:12230506; (TS22, immunohistochemistry) PMID:12230506; 1 more
- Aff1: (TS23, RNA in situ) PMID:9365243
- Pcna: (TS26, immunohistochemistry) PMID:28634819; (TS28, immunohistochemistry) PMID:35247391
- Mycn: (TS23, knock-in reporter) PMID:24397388; (TS21, knock-in reporter) PMID:24397388
- Crabp2: (TS28, immunohistochemistry) PMID:18805411
- Hhip: (TS23, RNA in situ) PMID:34353359
- Rnaseh2b (ribonuclease H2, subunit B): (TS28, immunohistochemistry) PMID:22579044
- Foxi3: (TS22, RNA in situ) PMID:23441037
- Krt17: (TS24, immunohistochemistry) PMID:9786956; (TS27, immunohistochemistry) PMID:9786956; 2 more
- Cd34: (TS28, immunohistochemistry) PMID:17631058
- Crybg1: (TS25, RNA in situ) PMID:9716656; (TS23, RNA in situ) PMID:9716656; 1 more
- Adamts17: (TS27, RNA in situ) PMID:41034152; (TS28, immunohistochemistry) PMID:41034152
- Rrp15: (TS28, RNA in situ) PMID:17163456
- Bcl2: (TS24, immunohistochemistry) PMID:8030757
- Adcy3: (TS28, knock-in reporter)
- Nhlh1 (nescient helix loop helix 1): (TS28, knock-in reporter) PMID:17004922; (TS24, knock-in reporter) PMID:17004922
- Fam20b: (TS23, RNA in situ) PMID:40362273; (TS24, RNA in situ) PMID:40362273
- Rai1 (retinoic acid induced 1): (TS28, knock-in reporter) PMID:17517686
- Epha1: (TS26, RNA in situ) PMID:11519828
- Fzd2: (TS26, RNA in situ) PMID:15245425; (TS23, RNA in situ) PMID:15245425; 2 more
- Notch1 (notch 1): (TS24, RNA in situ) PMID:15226823; (TS21, immunohistochemistry) PMID:17685488
- Mxd4: (TS25, RNA in situ) PMID:8521822
- Pygo2: (TS28, RNA in situ) PMID:15234002; (TS26, immunohistochemistry) PMID:17458864; 2 more
- Pclaf: (TS22, RNA in situ) PMID:16815099
- Dll1 (delta like canonical Notch ligand 1): (TS23, knock-in reporter) PMID:10473134
- Ptgs2: (TS28, immunohistochemistry) PMID:14632179
- Slc40a1 (solute carrier family 40 (iron-regulated transporter), member 1): (TS28, knock-in reporter)
- Lgr4: (TS24, RNA in situ) PMID:24680895
- Dkk4: (TS22, RNA in situ) PMID:37435631; (TS22, RNA in situ) PMID:18561327
- Lmx1b: (TS22, knock-in reporter) PMID:15562281; (TS23, knock-in reporter) PMID:15562281
- Col12a1: (TS27, immunohistochemistry) PMID:8334298
- Calm4: (TS27, northern) PMID:15922673; (TS28, immunohistochemistry) PMID:15922673
- Adh1: (TS26, RNA in situ) PMID:16047160
- Set: (TS26, RNA in situ) PMID:11931383; (TS24, RNA in situ) PMID:11931383
- Ntn1: (TS21, RNA in situ) PMID:12351186
- Ifitm1: (TS22, knock-in reporter) PMID:23115618
- Sox18: (TS22, RNA in situ) PMID:10742113
- Tgm3: (TS24, RNA in situ) PMID:15740639
- Fgfbp1: (TS28, RNA in situ) PMID:9178765; (TS27, RNA in situ) PMID:9178765
- Dipk2a: (TS27, RNA in situ) PMID:18651652
- Edar: (TS23, RNA in situ) PMID:26105758; (TS23, RNA in situ) PMID:11780064; 1 more
- Tyrp1: (TS27, RNA in situ) PMID:1280558
- Bcl11b: (TS28, immunohistochemistry) PMID:17631058; (TS26, immunohistochemistry) PMID:17631058; 1 more
- Tead3: (TS25, RNA in situ) PMID:9671946
- Dusp6 (dual specificity phosphatase 6): (TS21, RNA in situ) PMID:12128234; (TS22, RNA in situ) PMID:24055172; 1 more
- Rala: (TS24, RNA in situ) PMID:11025226
- Fabp4: (TS28, immunohistochemistry) PMID:23555789; (TS26, immunohistochemistry) PMID:23555789; 1 more
- Pdcd1lg2: (TS22, immunohistochemistry) PMID:23090063; (TS28, immunohistochemistry) PMID:23090063; 1 more
- Ptgs1: (TS28, immunohistochemistry) PMID:14632179
- Cst6: (TS28, immunohistochemistry) PMID:12393798
- Cyp26b1: (TS22, RNA in situ) PMID:11744378
- E2f4: (TS21, RNA in situ) PMID:9149906; (TS26, RNA in situ) PMID:9149906; 1 more
- Mmp2 (matrix metallopeptidase 2): (TS22, RNA in situ) PMID:1373140; (TS28, RNA in situ) PMID:1373140
- Crim1: (TS25, knock-in reporter) PMID:17106887
- Gli1: (TS26, RNA in situ) PMID:26023097; (TS23, RNA in situ) PMID:34353359; 3 more
- Pimreg: (TS22, RNA in situ) PMID:19383357
- Ap1m2: (TS24, RNA in situ) PMID:10338135
- Igf2: (TS26, RNA in situ) PMID:11139285
- Irf6: (TS21, RNA in situ) PMID:16245336
- Vwa2: (TS27, RNA in situ) PMID:14506275
- Tgm1: (TS26, immunohistochemistry) PMID:23896968
- Hmcn1: (TS28, immunohistochemistry) PMID:36007682
- Nr2c2: (TS22, RNA in situ) PMID:9593676
- Lamc2: (TS22, RNA in situ) PMID:7882992; (TS20, RNA in situ) PMID:8081888
- Foxj1: (TS27, immunohistochemistry) PMID:18723525
- Pcdh1: (TS26, RNA in situ) PMID:18729229
- Krt15: (TS28, RNA in situ) PMID:11371349; (TS28, immunohistochemistry) PMID:39752333; 1 more
- Tbx1: (TS27, knock-in reporter) PMID:20816801
- Krit1: (TS26, RNA in situ) PMID:12204286; (TS22, RNA in situ) PMID:12204286; 2 more
- Ngfr: (TS23, immunohistochemistry) PMID:26023097
- Lsp1: (TS24, RNA in situ) PMID:7706408
- Irx1 (Iroquois homeobox 1): (TS28, knock-in reporter) PMID:28746823
- Sostdc1: (TS28, knock-in reporter) PMID:23994639; (TS22, knock-in reporter) PMID:23994639; 2 more
- Fn1: (TS22, RNA in situ) PMID:16911276; (TS25, immunohistochemistry) PMID:9226036; 1 more
- Runx1: (TS27, knock-in reporter) PMID:12811823
- Gsk3b: (TS28, knock-in reporter)
- Lmbr1l: (TS28, knock-in reporter)
- Celsr2: (TS28, knock-in reporter)
- Eda: (TS27, RNA in situ) PMID:11973284; (TS25, RNA in situ) PMID:11973284
- Sox10: (TS24, knock-in reporter) PMID:23333945; (TS23, knock-in reporter) PMID:23333945
- Dpp8: (TS25, RNA in situ) PMID:19581630
- Krt19: (TS28, knock-in reporter) PMID:11062258
- Birc5: (TS23, RNA in situ) PMID:9990045; (TS22, immunohistochemistry) PMID:9990045
- Ctsc: (TS28, knock-in reporter)
- Sdc1: (TS22, immunohistochemistry) PMID:7867507; (TS26, immunohistochemistry) PMID:9226036
- Nsun2: (TS22, RNA in situ) PMID:23816522
- Axl: (TS28, knock-in reporter)
- Uchl1: (TS22, immunohistochemistry) PMID:14562616
- Mib2: (TS27, RNA in situ) PMID:15824097
- Adgre5: (TS28, knock-in reporter)
- Ednra: (TS23, knock-in reporter) PMID:25772936
- Egfr: (TS26, knock-in reporter) PMID:7618085; (TS27, immunohistochemistry) PMID:36737797; 1 more
- Stk16: (TS26, RNA in situ) PMID:9817935
- Casp3: (TS28, immunohistochemistry) PMID:23948231
- Hmga1: (TS25, RNA in situ) PMID:8957086; (TS22, RNA in situ) PMID:8957086
- Wnt11: (TS28, RNA in situ) PMID:11520664
- Ror2: (TS28, immunohistochemistry) PMID:23850867
- Sod1: (TS23, RNA in situ) PMID:17786570; (TS22, RNA in situ) PMID:17786570; 4 more
- Astn2: (TS27, RNA in situ) PMID:26418459; (TS24, RNA in situ) PMID:26418459; 2 more
- Ptch2: (TS23, RNA in situ) PMID:34353359; (TS28, knock-in reporter)
- Lgals3: (TS28, RNA in situ) PMID:7655085
- Tcf7: (TS28, RNA in situ) PMID:15226823
- Grn: (TS24, RNA in situ) PMID:12889069
- Lypd3: (TS28, immunohistochemistry) PMID:21339181
- Lrig1: (TS28, immunohistochemistry) PMID:23954751; (TS28, knock-in reporter) PMID:23954751
- Krt1: (TS27, northern) PMID:15922673
- Sdcbp (syndecan binding protein): (TS22, immunohistochemistry) PMID:23180153
- Tgfb3: (TS25, immunohistochemistry) PMID:1955457
- Atoh8 (atonal bHLH transcription factor 8): (TS22, knock-in reporter) PMID:25578518
- Mc1r: (TS25, RNA in situ) PMID:29316344
- Mib1 (MIB E3 ubiquitin protein ligase 1): (TS27, RNA in situ) PMID:15824097
- Dach1: (TS20, RNA in situ) PMID:10502109
- Il1rl1: (TS26, RNA in situ) PMID:7883081
- Slc27a4 (solute carrier family 27 (fatty acid transporter), member 4): (TS27, RNA in situ) PMID:23271751; (TS24, RNA in situ) PMID:23271751
- Dapl1: (TS28, RNA in situ) PMID:15920738; (TS28, immunohistochemistry) PMID:15920738
- Egflam: (TS24, immunohistochemistry) PMID:18757743
- E2f2: (TS26, RNA in situ) PMID:9149906; (TS24, RNA in situ) PMID:9149906; 1 more
- Sema5a: (TS28, knock-in reporter)
- Wnt3: (TS28, RNA in situ) PMID:11520664
- Gabbr1: (TS28, knock-in reporter)
- Has2: (TS25, immunohistochemistry) PMID:24057227
- Fabp5: (TS28, RNA in situ) PMID:15226823; (TS27, immunohistochemistry) PMID:18805411; 1 more
- Cxcl2 (C-X-C motif chemokine ligand 2): (TS22, immunohistochemistry) PMID:11444905
- Ctnnb1: (TS22, RNA in situ) PMID:18561327; (TS28, RNA in situ) PMID:15226823; 4 more
- Pomc: (TS25, RNA in situ) PMID:29316344
- Gjb5: (TS28, knock-in reporter) PMID:17961533
- Akt1: (TS27, immunohistochemistry) PMID:16287854
- Tec: (TS26, RNA in situ) PMID:9419413
- Hoxd11: (TS27, RNA in situ) PMID:7779685
- Sox4: (TS26, RNA in situ) PMID:18403418
- Itga2 (integrin alpha 2): (TS26, immunohistochemistry) PMID:7521231
- Pitrm1: (TS22, RNA in situ) PMID:19877269
- Fzd3: (TS25, RNA in situ) PMID:16487141
- Col23a1 (collagen, type XXIII, alpha 1): (TS23, RNA in situ) PMID:16728390; (TS26, immunohistochemistry) PMID:16728390
- Tgfb2: (TS25, immunohistochemistry) PMID:1955457; (TS23, immunohistochemistry) PMID:1955457
- Tyr: (TS27, RNA in situ) PMID:1280558
- Akt3: (TS27, immunohistochemistry) PMID:16287854
- Bmp2: (TS28, RNA in situ) PMID:2481605
- Zfp157: (TS23, knock-in reporter) PMID:23315963; (TS22, knock-in reporter) PMID:23315963; 2 more
- Fzd1: (TS28, RNA in situ) PMID:15245425; (TS28, knock-in reporter)
- Cpz: (TS28, immunohistochemistry) PMID:11287206
- Calm5: (TS27, immunohistochemistry) PMID:15922673; (TS27, northern) PMID:15922673
- Elf5: (TS28, immunohistochemistry) PMID:39752333; (TS28, knock-in reporter) PMID:17938949
- Foxm1: (TS26, immunohistochemistry) PMID:21270518; (TS23, immunohistochemistry) PMID:21270518
- Hoxc13: (TS23, RNA in situ) PMID:11290294; (TS28, RNA in situ) PMID:33199643
- Nme1: (TS22, knock-in reporter) PMID:12848338; (TS26, RNA in situ) PMID:16082520; 1 more
- Lats2: (TS28, knock-in reporter)
- Kdf1: (TS26, knock-in reporter) PMID:24075906; (TS26, RNA in situ) PMID:24075906; 1 more
- Tnfrsf19 (tumor necrosis factor receptor superfamily, member 19): (TS27, RNA in situ) PMID:10764796; (TS22, RNA in situ) PMID:18689798
- Scx: (TS28, RNA in situ) PMID:17497702
- Itgb1: (TS28, immunohistochemistry) PMID:11371349
- Adgrb2: (TS28, knock-in reporter)
- Ptpn23: (TS24, knock-in reporter) PMID:19378249
- Sgpl1: (TS26, immunohistochemistry) PMID:23041657
- Hes3: (TS22, RNA in situ) PMID:9152013; (TS24, RNA in situ) PMID:9152013
- Cadm1: (TS21, RNA in situ) PMID:16382161
- Msi2: (TS23, immunohistochemistry) PMID:16400011
- Msx2: (TS24, RNA in situ) PMID:1358591
- Fgf7: (TS22, RNA in situ) PMID:7655084
- Scube3: (TS24, RNA in situ) PMID:17258941; (TS25, RNA in situ) PMID:17258941
- Orai1: (TS28, immunohistochemistry) PMID:26178077
- Ltbp1: (TS24, knock-in reporter) PMID:24262428
- Ift27: (TS26, RNA in situ) PMID:26023097
- Bnc2: (TS27, knock-in reporter) PMID:26923665; (TS28, knock-in reporter) PMID:26923665
- Mapkapk2: (TS28, knock-in reporter)
- Tsku: (TS28, knock-in reporter) PMID:22995554
- Smarcad1: (TS26, RNA in situ) PMID:1489724; (TS23, RNA in situ) PMID:1489724; 2 more
- Unc5b: (TS21, RNA in situ) PMID:12351186
- Adamts20 (ADAM metallopeptidase with thrombospondin type 1 motif 20): (TS25, RNA in situ) PMID:12925592
- Pdgfa: (TS22, knock-in reporter) PMID:25166724; (TS28, knock-in reporter) PMID:25166724
- Frem1: (TS25, immunohistochemistry) PMID:17462874; (TS24, RNA in situ) PMID:17240369; 1 more
- Mir34a: (TS27, RNA in situ) PMID:20090763
- Smad2 (SMAD family member 2): (TS28, immunohistochemistry) PMID:35247391
- Rarg: (TS22, RNA in situ) PMID:1353971; (TS23, RNA in situ) PMID:1353971; 1 more
- Wnt10a (WNT family member 10A): (TS28, RNA in situ) PMID:11520664; (TS28, RNA in situ) PMID:15226823; 2 more
- Lgr6: (TS25, knock-in reporter) PMID:20223988; (TS28, knock-in reporter) PMID:20223988; 2 more
- Dkc1: (TS22, RNA in situ) PMID:10903840
- Nsdhl: (TS24, immunohistochemistry) PMID:19631568
- Kit: (TS28, RNA in situ) PMID:1713863; (TS27, RNA in situ) PMID:1713863
- Bmp4: (TS24, RNA in situ) PMID:14530295; (TS24, RNA in situ) PMID:7589793; 15 more
- Scp2: (TS24, RNA in situ) PMID:15226823
- Sox2: (TS26, RNA in situ) PMID:22835638; (TS26, immunohistochemistry) PMID:22835638; 1 more
- Crebbp: (TS26, immunohistochemistry) PMID:10610021
- Shh: (TS23, RNA in situ) PMID:26023097; (TS23, RNA in situ) PMID:34353359; 9 more
- Nhs: (TS26, immunohistochemistry) PMID:19447104
- Tgfb1: (TS25, immunohistochemistry) PMID:1955457
- Icam1: (TS22, immunohistochemistry) PMID:12230506
- Prdm1: (TS25, immunohistochemistry) PMID:12204275
- Zeb1: (TS21, RNA in situ) PMID:22350174; (TS22, RNA in situ) PMID:22350174
- Bmp7: (TS25, RNA in situ) PMID:7560881; (TS23, RNA in situ) PMID:10467942
- Sobp (sine oculis binding protein): (TS28, RNA in situ) PMID:18579736
- Tprg1: (TS25, RNA in situ) PMID:18256694
- Mocs2: (TS28, knock-in reporter) PMID:27138983
- Cd2ap: (TS28, immunohistochemistry) PMID:18177421
- Trps1: (TS24, RNA in situ) PMID:18054290; (TS26, immunohistochemistry) PMID:23555789; 2 more
- Ccnd1: (TS26, immunohistochemistry) PMID:14623238; (TS24, immunohistochemistry) PMID:14623238; 1 more
- Nme3: (TS26, RNA in situ) PMID:16082520; (TS23, RNA in situ) PMID:16082520
- Fzd7: (TS26, RNA in situ) PMID:15245425; (TS28, RNA in situ) PMID:15245425
- Gjb2: (TS23, immunohistochemistry) PMID:9415427; (TS25, immunohistochemistry) PMID:9415427; 1 more
- Pcp4: (TS25, RNA in situ) PMID:12609609
- Tff3 (trefoil factor 3, intestinal): (TS26, immunohistochemistry) PMID:28485250
- Sox13 (SRY (sex determining region Y)-box 13): (TS28, knock-in reporter) PMID:30638933; (TS22, knock-in reporter) PMID:30638933; 1 more
- Foxi2: (TS26, RNA in situ) PMID:16289364
- Lhx2: (TS26, immunohistochemistry) PMID:34432485
- Sdc4: (TS23, knock-in reporter) PMID:16989989
- Sox9: (TS23, immunohistochemistry) PMID:36712970; (TS26, immunohistochemistry) PMID:34432485
- Glmn: (TS27, RNA in situ) PMID:15053987
- Sox21: (TS28, immunohistochemistry) PMID:19470461; (TS28, RNA in situ) PMID:19470461
- Mtdh: (TS26, immunohistochemistry) PMID:20736086; (TS24, immunohistochemistry) PMID:20736086; 1 more
- Gja1: (TS22, RNA in situ) PMID:14729836; (TS23, immunohistochemistry) PMID:9415427; 4 more
- Krt18: (TS24, immunohistochemistry) PMID:17330888
- Lamc1: (TS25, immunohistochemistry) PMID:17462874; (TS22, RNA in situ) PMID:7882992
- Cebpa: (TS26, immunohistochemistry) PMID:18328085
- Tdg: (TS26, RNA in situ) PMID:9794235
- Selenop: (TS24, RNA in situ) PMID:18956332; (TS23, RNA in situ) PMID:18956332; 3 more
- B3galt2: (TS28, knock-in reporter)
